Organism: Bos taurus
Source: Gene Ontology annotations
Aspect: biological process
Evidence codes: IBA biological aspect of ancestor; IEA electronic annotation

Genes annotated directly (4):
- NLRC5 (NLR family CARD domain containing 5): involved in, IEA
- NLRP12 (NLR family pyrin domain containing 12): involved in, IBA
- HSPH1 (heat shock protein family H (Hsp110) member 1): involved in, IEA
- CIITA (class II major histocompatibility complex transactivator): involved in, IBA

GO term: positive regulation of MHC class I biosynthetic process
Any process that activates or increases the frequency, rate or extent of the chemical reactions and pathways resulting in the formation of MHC class I.
Identifier: GO:0045345
Synonyms: positive regulation of major histocompatibility complex class I biosynthesis; positive regulation of major histocompatibility complex class I biosynthetic process; positive regulation of MHC class I anabolism; positive regulation of MHC class I biosynthesis; positive regulation of MHC class I formation; positive regulation of MHC class I synthesis
Parent terms: is a positive regulation of macromolecule biosynthetic process; is a regulation of MHC class I biosynthetic process
Regulates: positively regulates MHC class I biosynthetic process
